Organism: Mus musculus
Source: Enrichr library ESCAPE (part 2 of 2)
Set type: gene sets from embryonic stem cell studies: binding targets, perturbation responses, interactions and screen hits
Resource: http://www.maayanlab.net/ESCAPE/

Up-regulated or higher, continued:
St3gal1, St3gal5, St3gal6, St7, St8sia2, St8sia3, St8sia4, Stard10, Stard13, Stat5b, Stau2, Stbd1, Stk32a, Stk32c, Stmn4, Ston1, Stpg1, Stra6l, Stx11, Stx6, Stxbp5, Stxbp6, Sulf1, Suv39h1, Sv2c,
Svop, Syde1, Syndig1l, Syne1, Synpo, Synpo2l, Syt1, Syt11, Syt13, Sytl4, T, Taar8b, Tacc2, Tacstd2, Tada1, Tafa4, Tafa5, Tagln, Tagln2, Tagln3, Tap1, Tap2, Tapbp, Tax1bp3, Tbc1d16,
Tbx15, Tcaf1, Tceal3, Tceal5, Tceal6, Tceal8, Tceal9, Me1, Tcf12, Tcf21, Tcf7l2, Tchh, Tcim, Tcirg1, Tcpm1, Tdpoz1, Tdpoz3, Tdpoz4, Tdpoz5, Tdrd5, Tdrd6, Tdrd7, Tdrkh, Tead1, Tead2, Tead3,
Tek, Terb1, Tes, Tesl1, Tet3, Tex15, Tex16, Tex18, Tfap2a, Tfap2b, Tgfa, Tgfb1i1, Tgfb2, Tgfbi, Tgfbr2, Tgfbr3, Tgtp1, Th, Thbs1, Thbs3, Thbs4, Thsd7a, Tic1, Timp4, Tlcd2,
Tlcd3a, Tlm, Tm2d1, Tm6sf1, Tmbim1, Tmc7, Tmcc2, Tmcc3, Tmem100, Tmem119, Tmem121, Tmem123, Tmem132a, Tmem132e, Tmem140, Tmem145, Tmem158, Tmem184a, Tmem200a, Tmem217, Tmem229a, Tmem243, Tmem254, Tmem45b, Tmem47,
Tmem51, Tmem52, Tmem53, Tmem54, Tmem62, Tmem63a, Tmem80, Tmem98, Tmprss2, Tnf, Tnfaip3, Tnfaip6, Tnfaip8, Tnfrsf12a, Tnfrsf19, Tnfrsf21, Top2b, Tox3, Tpbg, Tpd52l1, Tph1, Tph2, Tpm3, Tpm4, Tppp,
Trank1, Trib2, Trim12c, Trim21, Trim36, Trim54, Trim61, Trim62, Trim67, Trio, Triqk, Trnp1, Trp53inp1, Trp63, Trpa1, Trpc3, Trpm6, Tsc22d3, Tshb, Tshz1, Tspan12, Tspan18, Tspan32, Tspan5, Tspan6,
Tspan7, Tspoap1, Ttc12, Ttc21b, Ttc22, Ttc28, Ttc39a, Ttll10, Tub, Tuba1a, Tubb6, Tulp4, Twist1, Txlnb, Txndc5, Tzmp1, Uba2, Uba7, Ube2e2, Ube2h, Ube2j1, Ube2ql1, Ube2u, Ube4bos1, Ubtd2,
Ucn2, Uggt2, Uhmk1, Ulk2, Unc5b, Unc79, Usp17la, Usp17lc, Usp25, Usp27x, Usp29, Usp3, Usp47, Usp51, Vasn, Vav3, Vax1, Vcan, Vcl, Vgll2, Vgll3, Vldlr, Vmn1r212, Vmn1r227, Vopp1,
Vrk2, Vrtn, Vstm2b, Vtcn1, Vwa1, Vwa2, Vwa5a, Vwa5b2, Vwde, Wdr86, Whrn, Wls, Wnk2, Wnt2b, Wnt3, Wnt3a, Wnt4, Wnt5b, Wnt6, Wnt8a, Wnt9a, Wnt9b, Wscd1, Wt1, Wwc2,
Wwtr1, Xist, Xkr4, Xpnpep2, Yaf2, Ypel3, Zbtb33, Zbtb4, Zbtb47, Zc3hav1l, Zcchc18, Zdbf2, Zdhhc15, Zdhhc2, Zdhhc22, Zdhhc9, Zeb2, Zfand3, Zfand4, Zfp185, Zfp202, Zfp280c, Zfp282, Zfp358, Zfp36l2,
Zfp36l3, Zfp467, Zfp503, Zfp521, Zfp560, Zfp608, Zfp609, Zfp618, Zfp629, Zfp641, Zfp768, Zfp9, Zfp946, Zfpm1, Zfpm2, Zfyve9, Zic1, Zkscan3, Zmym6, Zmynd8, Znhit6, Zswim6, Zswim8, Zxdb, Zyx

Down-regulated or lower (1451):
0610005C13Rik, 0610039H22Rik, 1600014C23Rik, 1700001L05Rik, 1700003I16Rik, 1700008P02Rik, 1700013H16Rik, 1700016D02Rik, 1700018B08Rik, 1700020N01Rik, 1700024B18Rik, 1700026J14Rik, 1700028E11Rik, 1700028I16Rik, 1700028K03Rik, 1700029M20Rik, 1700031C06Rik, 1700042O10Rik, 1700049E17Rik1, 1700049E22Rik, 1700057H21Rik, 1700063H04Rik, 1700072H12Rik, 1700084P21Rik, 1700110K17Rik,
1700111E14Rik, 1700122O11Rik, 1810014B01Rik, 1810059H22Rik, 2010110K18Rik, 2210009P08Rik, 2210016H18Rik, 2210409E12Rik, 2210417A02Rik, 2210418O10Rik, 2300002M23Rik, 2310030A07Rik, 2310043M15Rik, 2310067E19Rik, 2410003L11Rik, 2410080I02Rik, 2410137M14Rik, 2410152P15Rik, 2500002B13Rik, 2610021A01Rik, 2610028H24Rik, 2610318N02Rik, 2810408B13Rik, 2900041M22Rik, 4731417B20Rik,
4831440E17Rik, 4833419E13Rik, 4930405N21Rik, 4930429H19Rik, 4930430J02Rik, 4930432N10Rik, 4930433N12Rik, 4930449E01Rik, 4930455B14Rik, 4930465K10Rik, 4930486L24Rik, 4930503E14Rik, 4930504C09Rik, 4930506C21Rik, 4930509E16Rik, 4930542C21Rik, 4930568B11Rik, 4930591A17Rik, 4931420L22Rik, 4931432E15Rik, 4931440P22Rik, 4932412D23Rik, 4933408N05Rik, 4933435F18Rik, 5033426E14Rik,
5330411J11Rik, 5330413P13Rik, 5430440L12Rik, 5730405O15Rik, 5730408K05Rik, 5830428M24Rik, 6030445D17Rik, 6330405D24Rik, 8430430B14Rik, 9030201C23Rik, 9330159F19Rik, 9430041J12Rik, 9430085M18Rik, 9630014M24Rik, A030005L19Rik, A130078K24Rik, A2m, A630044M17Rik, A730049H05Rik, A730094L24Rik, A830010M09Rik, A830049F12Rik, A930007A09Rik, A930012O16Rik, A930026I22Rik,
AA388235, Aard, Abca1, Abca13, Abcb11, Abcb1a, Abcb5, Ablim2, Abtb3, Acaa2, Acadm, Acan, Accsl, Ackr3, Ackr2, Ackr5, Acoxl, Acp6, Acsbg2, Acsl1, Acss2, Acss3, Actn3, Ada, Adam23,
Adam25, Adam34, Adap1, Adap2, Adgrd1, Adgre5, Adh4, Adipoq, Adora2b, Adprh, Adrb1, Afg1l, Agrp, Agtrap, AI427809, Aire, Ak3, Ak7, Akr1c21, Aldh1a2, Aldh1b1, Aldh3a1, Alg3, Alox8, Alpk3,
Ampd3, Angptl4, Ankmy2, Ankrd35, Ankrd37, Ankrd45, Ankrd66, Anp32-ps, Aoah, Aoc3, Ap1s3, Hap1, Aplp1, Apoc1, Apof, Apom, Aqp3, Aqp9, Arhgap4, Arhgap9, Arhgef28, Arid5b, Arih2, Ark2c, Arl4d,
Arl5c, Armc2, Arxes2, As3mt, Asb16, Asb17os, Aspa, Atad2b, Atcay, Atg14, Atg9a, Atoh7, Atp11a, Atp12a, Atp13a4, Atp1a3, Atp1b1, Atp2a3, Atp6v0a4, Atxn3, AU018091, AU018797, AV226208, AW011956, AW112010,
AY358078, B230119M05Rik, B230206L02Rik, B230344G16Rik, Batf2, BC018465, BC020535, BC021614, BC028528, BC032203, BC033916, BC049762, BC052688, BC058420, BC063263, Bcat1, Bckdha, Bcl2l14, Bdh2, Bnc2, Bnip3, Bnip5, Bpifb4, Bpnt1, Brme1,
Brwd1, Btbd8, Btnl1, C030013E06Rik, C130073F10Rik, C230040D14, C230053D17Rik, C2cd4b, C2cd5, C330002G04Rik, C330004M20Rik, C330020E22Rik, C330026N13Rik, C430039J16Rik, C77370, C78692, C80143, C80913, Ca8, Cabp4, Cabs1, Cacna2d2, Cacnb1, Cacng8, Calb2,
Calr3, Camk1d, Camkmt, Capn3, Card11, Cartpt, Casp4, Casz1, Catip, Catsperz, Cavin4, Cbfa2t2, Cbs, Ccdc116, Ccdc125, Ccdc13, Ccdc138, Ccdc171, Ccdc3, Ccdc87, Ccl17, Ccnd3, Ccpg1, Ccr6, Cd2,
Cd207, Cd37, Cd68, Cdc42ep3, Cdc5l, Cdh19, Cdhr18, Cdkl4, Cdyl, Cdyl2, Ceacam1, Ceacam13, Ceacam2, Celrr, Celsr1, Cenpm, Cep55, Ces2e, Cfap100, Cfap144, Cfap157, Cfap161, Cfap206, Cfap20dc, Cfap45,
Cfap77, Cfap91, Cgnl1, Chchd10, Chmp4c, Chrna9, Chst5, Chst8, Cidea, Cisd3, Cks1b, CLCA4, Clcnkb, Clgn, Clnk, Clps, Cluh, Cmklr2, Cnnm1, Cnpy1, Cobl, Col13a1, Col20a1, Coq8a, Coro2b,
Cox7a1, Cox8c, Cphx1, Cplx1, Cpne5, Cpne9, Cps1, Cpt1a, Cpvl, Crhr2, Crip3, Crisp1, Crispld2, Crtac1, Crxos, Cryba4, Cryge, Crygf, Csad, Cspg5, Csrnp2, Cst13, Cst7, Cstdc1, Ctrc,
Ctse, Ctss, Ctxn3, Cux2, Cwh43, Cxcl1, Cyct, Cyp11a1, Cpn1, Cyp2c23, Cyp2f2, Cyp2s1, Cyp2t4, Cyp3a13, Cyp4f14, Cyp4f39, Cysltr2, Cysrt1, D16Ertd472e, D2Ertd554e, D430041D05Rik, D630024D03Rik, D630039A03Rik, D930048N14Rik, Dazl,
Dbmc1, Dcaf12l1, Dcstamp, Ddah2, Ddc, Ddr2, Ddx3y, Dedd2, Defa17, Defa23, Defa24, Defa29, Defa3, Defa6, Defb30, Defb42, Dennd4b, Dgke, Dglucy, Dhdh, Diras2, Dlc1, Dlgap3, Dlx4os, Dmrt1,
Dnah11, Dnah17, Dnah2, Dnah6, Dnajb13, Dnajb6, Dnajc21, Dnajc6, Dnase2a, Doc2b, Dpf1, Dpp4, Dppa3, Dpy30, Drc5, Drc8, Dxcp2, E130102H24Rik, E130202H07Rik, E2f2, E330020D12Rik, Ech1, Eci3, Edn2, Eed,
Efhb, Efhd1, EG630882, EG666591, EG666699, Egr1, Ehf, Eif1a, Eif1ad15, Eif2s2, Elapor1, Elovl6, Emp1, En2, Enah, Eno4, Enox1, Hlf, Epha4, Epop, Eras, Esco2, Esm1, Esrrb, EST974366,
Etfb, Etfrf1, Etnk2, Eva1a, Exoc3l, Exosc5, Extl1, F730043M19Rik, F830104G03Rik, Fam169b, Fam234b, Fam236c, Fam236e, Fam240a, Fam25a, Fam3b, Fam3d, Fam78a, Fam81a, Fancd2os, Fancg, Fancm, Fank1, Fastkd1, Fat4,
Fblim1, Fbxo15, Fbxo17, Fbxo2, Fbxo24, Fbxo36, Fbxo44, Fbxw10, Fcgr2b, Fezf2, Ffar2, Ffar4, Fgd1, Fgf15, Fgf3, Fgf4, Fgg, Fhod3, Foxc2, Foxd3, Foxn4, Foxr1, Frmd4a, Frrs1, Fstl5,
Fxyd4, Fzd5, Fzd9, G430049J08Rik, G6pc1, Gabarapl2, Gabbr1, Gabrp, Galr3, Gatd3a, Gca, Gdf15, Gdf9, Gfod1, Ggnbp1, Ggt5, Ggt6, Gjb1, Gjb4, Gjb5, Gjd3, Glb1, Gli2, Glod5, Glyat,
Glyctk, Gm10010, Gm10482, Gm1070, Gm11837, Gm12866, Gm13016, GM1387, Gm14092, Gm14403, GM1467, GM1646, GM1867, Gm38416, Gm5086, Gm5091, Gm5190, Gm525, Gm52599, Gm5301, Gm5617, Gm5622, Gm5820, Gm5989, Gm6117,
Gm6611, GM6795, Gm6999, Gm7244, Gm7247, Gm807, Gm8149, Gm867, Gm973, Gm9796, Gm9918, Gml2, Gng4, Got1, Gpa33, Gpr160, Gpr17, Gpr83, Gpr84, Gpx4, Grhl3, Grid2, Grin1, Grip2, Gsdma,
Gsg1, Gsta1, Gsta3, Gtsf1, Gtsf1l, Guca1a, Gys1, Gzmd, H1f2, H2-M10.1, H2-M5, H2-T13, H2ac13, H2ac19, H2bc12, H2bc14, H2bc15, H2bc21, H2bc22, H2bc3, H2bc8, H3c13, H4c12, H4c9, Hal,
Hapln2, Has1, Haus2, Hba-a1, Hebp1, Hesx1, Hhip, Hmces, Hmcn2, Hmmr, Hmx2, Hook2, Hopx, Hormad1, Hoxb13, Hoxc12, Hpcal4, Hpdl, Hpgd, Hr, Hrtfm1, Hs6st3, Hsd17b14, Hsf2bp, Hus1,
Hus1b, Hyal3, Hycc2, Hydin, I830134H01Rik, Ica1l, Icam1, Icam2, Ict1os, Idh2, Ifnk, Ifnl2, Igip, Igkv3-9, Igkv4-68, Igsf21, Il17b, Il17f, Il1rl2, Il20ra, Il31, Il31ra, Il4i1, Ildr1, Inhbb,
Inhca, Ino80, Inpp5d, Ipmk, Iqcf5, Irag2, Islr2, Isoc2a, Isoc2b, Itga9, Itgae, Itgal, Itgb7, Itln1, Itpk1, Itpka, Itpr3, Itsn1, Izumo2, Jak3, Jakmip1, Jam2, Jarid2, Kank3, Kank4,
Kat2b, Kat6b, Kazn, Kcnc2, Kcnj10, Kcnj12, Kcnj9, Kcnk12, Kcnk4, Kcnk5, Kcnn1, Kcns3, Kcnu1, Kctd8, Kdm3a, Kdm5b, Khdc3, Kif17, Kif6, Kirrel2, Kit, Klb, Klf1, Klf15, Klf2,
Klf4, Klf8, Klf9, Klhl3, Klk10, Klk15, Klk1b1, Klk1b24, Klk1b26, Klk1b3, Klk1b5, Klk1b7-ps, Klra20, Kmo, Kmt2c, Kndc1, Kng1, Kng2, Kpna7, Krabd5, Krt23, Krt42, Krt71, Krt75, Krt79,
Krtap31-1, Kyat3, Laptm5, Lce1i, Lck, Ldhb, Lgals12, Lgals3, Lgi1, Lhx4, Lifr, Lim2, Lima1, Lims2, Lin7b, Lkaaear1, Lmcd1, Lmo7, Lnpep, Lnx1, LOC100045026, LOC105246914, LOC330599, LOC380994, LOC432488,
LOC432596, LOC434335, LOC546296, LOC56304, LOC627905, LOC631151, LOC665678, LOC73899, Lpar1, Lrch1, Lrcol1, Lrrc15, Lrrc2, Lrrc24, Lrrc34, Lrriq4, Lrrn2, Lrrn3, Lta, Ly6g6c, Ly6g6d, Ly6g6e, Ly6g6f, Ly6k, Lyl1,
Lypla1, Lyzl4, Fez1, Magee2, Majin, Manba, Map10, Map1a, Map2k3os, Map3k6, Map7, Map7d3, Mapk1ip1, Mapt, Mcc, Mcf2, Mdh1b, Med21, Megf11, Meiob, Meltf, Mep1b, Mettl5, Mettl5os, Mfsd2b,
Mgat4e, Mia, Mib2, Mical1, Mindy1, Mip, Mir124a-1hg, Mirt1, Mkrn1-ps1, Mlh3, Mllt6, Mmp11, Mmp17, Mmrn2, Mob3c, Mobp, Mocos, Mok, Morc1, Morn3, Mov10, Mpc1, Mphosph9, Mpv17l, Mras,
Mreg, Mroh4, Mrpl17, Mrpl57, Ms4a14, Ms4a6d, Ms4a7, Msantd3, Msantd5f1, Msc, Msh4, Msh6, Msrb2, MSZF81, Mt4, Mag, Mtcl3, Mtf2, Mtnr1b, Mybl2, Mybpc1, Mybpc3, Mybphl, Myh13, Myh14,
Myh4, Myh8, Myl7, Mylpf, Mymx, Myo18b, Myo1a, Myo1f, Myo1g, Myof, Myom2, Myot, Mypn, Myrf, Myrfl, N4bp3, Nabp1, Naip3, Napsa, Nat8, Ncam1, Ncoa3, Ndrg2, Ndufb11b, Nebl,
Nefh, Nf2, Nfatc2ip, Nfe2l3, Nfib, Nfkb1, Nfkbid, Nid1, Nipal1, Nipal3, Nipsnap2, Nkain4, Nkx6-3, Nlrc3, Nlrc4, Nlrp4f, Nlrp6, Nmnat3, Nol8, Nos1, Nostrin, Notch4, Notum, Nova2, Noxred1,
Nphs1, Npl, Nptx2, Npy, Nr0b1, Nr1d1, Nr3c2, Nr5a2, Nrg4, Nrp2, Nt5e, Ntn1, Ntpcr, Nufip2, Nxph3, Oas1a, Oas1b, Oas1d, Oas1e, Oas1g, Oas2, Obox6, Ocm, Odad4, Omt2b,
Ooep, Or12j3, Or13g1, Or14a260, Or1n2, Or2o1, Or2t29, Or2t49, Or51ab3, Or52a5, Or52n3, Or6c216, Or6d12, Or8d4, Osm, Otop2, Otx2, Otx2os1, Ovol1, Oxnad1, Oxr1, P2ry6, P4htm, Pabpc6, Pabpn1l,
Padi2, Padi4, Padi6, Parm1, Parvb, Pax8, Pbld2, Pbp2, Pcdh8, Pcnx2, Pcolce, Pcsk1n, Pcsk6, Pdcl2, Pde4d, Pde8a, Pde9a, Pdk1, Pdk4, Pdyn, Pecam1, Pepf, Pfkp, Pfn4, Ggt1,
Pgm5, Pgr15l, Phaf1, Phf11c, Phf11d, Phyh, Pigl, Pik3cd, Pipox, Pitpnc1, Piwil2, Pkmyt1, Pla1a, Pla2g10, Pla2g1b, Pla2g2c, Pla2g2e, Pla2g4e, Pla2g5, Platr14, Platr26, Platr28, Platr5, Platr7, Platr9,
Plb1, Plcd1, Plek, Plekha4, Plekhg6, Plk3, Plk5, Plxdc1, Plxna4, Pnck, Pnp, Pnpla3, Pnpla5, Polr1h, Polr1has, Polr3gl, Porcn, Potefam3e, Pou2f2, Ppargc1b, Ppbp, Ppdpf, Ppef2, Ppfia4, Ppfibp2,
Ppm1j, Ppp1r16b, Ppp1r9a, Ppp1r9b, Ppp2r5a, Pramel3a, Pramel6, Prcd, Prdm14, Prdm16, Prg4, Prima1, Prkca, Prkcg, Rax, Proc, Prok1, Prokr1, Prorp, Proz, Prps1, Prss46, Prss50, Ptch2, Ptger2,
Ptk2b, Ptprj, Pura, Pzp2, Qki, Qpctl, Qtrt2, Rab27a, Rab30, Rab3a, Ranbp6, Rapgef4, Rarb, Rarg, Rasa4, Rasgef1c, Rasgrp2, Rbfa, Rbks, Rbm47, Rbpj, Rcor2, Rdh16, Rec114, Reep6,
Reg1, Ren1, Ren2, Rest, Rex2, Rfx2, Rfx3, Rfx4, Rgs20, Rhcg, Rhd, Rhov, Rhox10, Rhox13, Rhox5, Rigi, Rimbp3, Ripply1, Rmdn2, Rmnd5b, Rnase12, Rnf125, Rnf135, Rnf138, Rnf152,
Robo4, RP23-382C19.4, RP23-433P19.11, Rpgrip1, Rpl10l, Rpp25, Rsph4a, Rsph6a, Runx1t1, Runx3, Rusc2, Rxfp1, Ryr1, Ryr2, Ryr3, S100a7l2, Cabp1, S1pr2, Sall1, Sapcd1, Saxo1, Sbk3, Scarb2, Scgb1b19, Scgb1c1,
Scgb3a1, Scn3a, Scpep1, Sdr39u1, Tdh, Sec14l4, Sema4a, Sema5b, Sema7a, Senp3, Serpina1c, Serpinb1a, Serpinb1c, Spic, Serpinb6c, Serpinb6d, Serpine3, Sfrp5, Sftpd, Sgcz, Sgms2, Sgo2b, Spp1, Sh2d4b, Sh3gl2, Shcbp1l,
Shisa2, Shisa7, SI, Sik1, Sipa1l3, Sirt1, Sis, Slc11a1, Slc15a1, Slc16a5, Slc17a9, Slc22a30, Slc23a4, Slc25a12, Slc25a20, Slc25a40, Slc27a5, Slc28a1, Slc29a1, Slc29a3, Slc32a1, Slc35d3, Slc35g1, Slc37a1, Slc38a3,
Slc38a5, Slc44a1, Slc44a4, Slc45a3, Slc47a1, Slc4a5, Slc51a, Slc52a3, Slc5a11, Slc5a4a, Slc5a4b, Slc66a2, Slc6a1, Slc6a16, Slc6a7, Slc6a8, Slc7a1, Slc7a3, Lat2, Slc9b2, Slx, Sly, Smarcd3, Smc1b, Smcr8, Smim30,
Smpdl3b, Smtnl2, Smyd1, Snora62, Snord3b4, Snx20, Snx29, Soat2, Socs2, Sod2, Sohlh1, Sord, Sox13, Sox15, Sox2, Sox21, Sox2ot, Sox5, Sox7, Spaca4, Spata22, Spata31d1a, Spata31e2, Spats1, Specc1,
Speer4e1, Spink1, Spint5, Spire2, Spmip11, Spns3, Sprr2g, Spry4, Srms, Ssmem1, Ssxb1, St8sia1, St8sia5, St8sia6, Stac2, Stambpl1, Stard6, Stk31, Stk4, Stmn3, Stra8, Sult1c2, Sult6b1, Susd2, Syce1,
Sycp1, Sycp1-ps1, Syngr1, Syt16, Tac4, Tafa3, Tas1r2, Tbc1d10c, Tbl1xr1, Tbx21, Tbx3, Tbx3os1, Tcf15, Tcl1, Tcp11l2, Tcp11, TCTE3, Teddm3, Tefm, Tekt1, Tenm4, Tent5c, Terc, Tesc, Tesmin,
Tet1, Tet2, Tex11, Tex14, Tex19.2, Tex24, Tfcp2l1, Tfpi2, Tgm1, Tgm3, Them5, Thoc5, Thrb, Ticrr, Tle5, Tm7sf3, Tmc3, Tmc5, Tmeff1, Tmem106a, Tmem132d, Tmem179, Tmem191, Tmem220, Tmem231,
Tmem239, Tmem252, Tmem253, Tmem38b, Tmem40, Tmem41b, Tmem64, Tmem69, Tmem79, Tmem81, Tmem82, Tmem91, Tmprss11d, Tmprss12, Tmprss6, Tmt1b, Tnfaip8l2, Tnfaip8l3, Tnfrsf13c, Tnfrsf17, Tnfsf13os, Tnik, Tnrc6c, Tom1, Tpbgl,
Tpo, Trak1, Trav7d-6, Trf, Trim15, Trim2, Trim25, Trim43a, Trim43b, Triml1, Triml2, Trps1, Trpt1, Tsix, Tsks, Tslrn1, Tspan2os, Tst, Tstd1, Ttc39b, Ttc9b, Ttn, Ttpa, Ttyh1, Tuba3b,
Tubal3, Tubb2b, Tubb3, Twf2, Txlng, Txndc2, Ubash3a, Ube2dnl1, Ube2dnl2, Ube3a, Ubxn11, Ubxn2a, Ulk1, Upk2, Upk3b, Upp1, Ushbp1, Usp11, Usp28, Usp50, Usp9x, V1RA3, Vax2, Vegfc, Vill,
Vmn1r53, Vmn1r192, Vmn1r46, Vmn1r52, Vmn2r30, Vpreb3, Vps13d, Vsig2, Vsig4, Vwa3a, Vwa3b, Vwf, Wdr62, Wdr64, Wdr82, Wdr95, Wfdc1, Wfdc15a, Wfdc2, Wfdc6a, Wnt8b, Wscd2, Xlr, Xpo4, Yes1,
Yipf7, Zan, Zbtb32, Zc3h12a, Zcchc10, Zdhhc19, Zeb1, Zfhx2, Zfp217, Zfp264, Zfp280b, Zfp296, Zfp42, Zfp428, Zfp459, Zfp518a, Zfp518b, Zfp532, Zfp536, Zfp57, Zfp59, Zfp607b, Zfp626, Zfp654, Zfp689,
Zfp704, Zfp710, Zfp740, Zfp819, Zfp827, Zfp90, Zfp936, Zfp975, Zfp976, Zfp985, Zfp998, Zfy2, Zfyve28, Zhx1, Zic2, Zic5, Zkscan2, Zmat4, Zmym3, Znf41-ps, Zpbp, Zscan5b, Zswim1, Zyg11a

Gene set: NRIP1-19796622
Study: PMID:19796622
